# neurodevelopmental disorder with congenital cardiac defects and variable renal and ocular abnormalities

Organism: Xenopus laevis
Source: Alliance of Genome Resources disease annotations
Evidence codes: IEA electronic annotation

A autosomal dominant intellectual developmental disorder characterized by global developmental delay with hypotonia, mildly delayed walking and speech acquisition, impaired intellectual development ranging from learning difficulties to severe cognitive impairment, behavioral abnormalities or autistic features, and congenital heart defects that has material basis in heterozygous mutation in the KDM2B gene on chromosome 12q24.

Associated genes (2):
- kdm2b.L (lysine (K)-specific demethylase 2B L homeolog): implicated via orthology, IEA based on KDM2B (Hsa)
- kdm2b.S (lysine (K)-specific demethylase 2B S homeolog): implicated via orthology, IEA based on KDM2B (Hsa)

Identifier: DOID:0070694
Synonyms: NEDCRO
Parent terms: is a autosomal dominant intellectual developmental disorder
